Organism: Drosophila melanogaster
Source: FlyBase phenotype annotations (phenotypic class, or the anatomical structure affected)

Genes whose perturbation gives this phenotype (4):
- Galphao (G protein alpha subunit o): Gαo<007> (somatic clone) PMID:16617104; Gαo<007> (ectopic, somatic clone) PMID:16617104
- H (Hairless): H<2> PMID:15798180
- Osi23 (Osiris 23): Osi23<1> (adult stage) PMID:31006566; Osi23<2> (adult stage) PMID:31006566; Osi23<1> (pupal stage) PMID:31006566
- Prosbeta6 (Proteasome beta6 subunit): Prosβ6<1> PMID:15798180

Phenotype: eo sensory structure
The external sensory structure that is part of a trichogen cell. It can have a variety of shapes, including bristles with pointed tips in mechanosensory organs, bristles with open tips in chemosensory ones, or dome-shaped structures in campaniform sensilla.
Identifier: FBbt:00005176
Parent terms: is a cuticular specialization; part of trichogen cell
